Organism: Homo sapiens
Source: CellMarker 2.0
Tissue: Pancreas
Condition: Prostate cancer

Marker genes (1):
- RPE65 (retinoid isomerohydrolase RPE65): reported as p63; experiment (PMID 31431617)

Cell type: Epithelial cell, Pancreas, Prostate cancer
Cell Ontology: CL:0000066
Papers: The Δ133p53β isoform promotes an immunosuppressive environment leading to aggressive prostate cancer. Cell death & disease 2019 (PMID 31431617)
